Organism: Homo sapiens
Source: UniBind robust binding sites (part 6 of 10)
Method: ChIP-seq peaks with a well-placed motif match, within 1000 bases of a transcription start site; from most of the collection's experiments

Genes with a site, most supported first, continued:
RPL23AP7, ACTR3-AS1, SCTR-AS1, RNU4-48P, RPS26P19, AMMECR1L, LYPD1, LYPD6B, RIF1, RNU6-766P, ABCB11, PHOSPHO2, CFAP210, LOC124900531, RAPGEF4, EVX2, MIR6512, PDE11A, ENSG00000227241, CYCTP, UBE2E3, MIR4437, ENSG00000289389, MIR3129, ENSG00000213104,
ENSG00000231699, PPIL3, NDUFB3, HYCC2, RNU6-651P, ATP5POP1, CPO, CREB1, ENSG00000228111, PIKFYVE, CPS1, ENSG00000289002, GPBAR1, PTPRN, SLC19A4P, AC114730.2, AL121890.2, BTBD3, RALGAPA2, LOC284788, RNA5SP478, LINC01431, CDK5RAP1, ENSG00000288878, CDC42P1,
ENSG00000228234, VSTM2L, ENSG00000215467, KCNS1, AL031663.3, PCIF1, AL162458.1, CD40, ZMYND8, SNAI1, RNU6-347P, ENSG00000234821, RNU6-929P, AL157414.4, RAE1, AL357033.3, ENSG00000232855, KRTAP21-3, MTRES1P2, AP000265.1, MIS18A, IFNAR2-IL10RB, DOP1B, LOC105372802, MIR6815,
ENSG00000260924, ENSG00000289481, RNU6-225P, PI4KA, ENSG00000231392, ENSG00000274381, GGT5, PISD, LARGE1, APOL4, TST, CSNK1E, APOBEC3F, CBX7, ADSL, ENSG00000284431, AL008718.3, UPK3A, RN7SKP144, GRM7-AS1, AC034187.1, CAPN7, LINC00690, ENSG00000226441, ZNF385D,
THRB, DYNC1LI1, LINC01811, MYRIP, ENSG00000234617, ZNF852, SETD2, AMIGO3, MIR5193, CISH, DUSP7, MIR8064, AC121764.2, WNT5A, AC098479.1, ENSG00000203647, LRIG1, KBTBD8, RN7SL418P, MTCO3P47, CLDND1, CLDND1-AS1, RPL19P7, CCDC54, ENSG00000239828,
ENSG00000244561, ENSG00000242242, LOLI1, ARHGAP31-AS1, CD80, RN7SL762P, HCLS1, KPNA1, LOC107984000, MIR5704, PPP2R3A, MRPS22, AC018450.1, ENSG00000244358, AGTR1, ENSG00000241627, AC093001.2, SERP1, SELENOT, CLRN1, P2RY12, AC092944.3, HMGN2P26, RNU1-70P, MTCO1P58,
TMEM212, RNU6-1317P, AP2M1, ENSG00000288576, IGF2BP2-AS1, LOC124905594, FLJ42393, GMNC, RN7SKP222, LOC124906319, LINC02037, XXYLT1-AS2, PPP1R2, RNU6-910P, PIGX, CEP19, FYTTD1, RUBCN, FAM53A, ENSG00000245468, KCNIP4, AC092436.3, LOC124900179, ENSG00000251438, RNU6-310P,
LNX1-AS1, ENSG00000248763, LOC642474, UGT2B4, ENSG00000250877, RNU4ATAC9P, EPGN, ABRAXAS1, RNU6-469P, FAM13A, UNC5C, ENSG00000271474, RNU7-151P, PAPSS1, ENSG00000225094, ENSG00000249965, ENSG00000288691, EIF3KP3, HAVCR1P2, PRSS12, ADAD1, PGRMC2, EEF1A1P35, RNY1P14, RFPL4AP4,
LRBA, RNU2-66P, PDGFC, MARCHF1, ENSG00000248637, RN7SKP136, NEIL3, AC093840.2, ENSG00000271538, MIR3945, LINC02436, AC107050.1, ENSG00000249539, ENSG00000250971, ENSG00000249742, FAUP3, ENSG00000250523, ENSG00000251619, ENSG00000250921, ENSG00000286254, C1QTNF3, PRKAA1, ENSG00000288911, RNU6-1296P, CDC20B,
AC008914.1, ANKRD31, POC5, ENSG00000250330, ENSG00000248170, RPL10AP9, AC074132.1, AC020900.1, RNU4ATAC13P, KCNN2, AC094104.2, LINC02215, LINC02201, RN7SKP117, ENSG00000248752, ENSG00000234758, MEIKIN, XTBD1, IL9, RN7SKP64, AC244517.11, PCDHGB3, RELL2, HDAC3, RN7SL87P,
ENSG00000248493, CSF1R, CIR1P1, ENSG00000254186, LSM1P2, AC114321.1, AC008708.1, ENSG00000253966, NOP16, HIGD2A, RPS15AP18, CDYL, SNAPC5P1, TFAP2A-AS2, RN7SKP204, DEK, SOX4, ENSG00000235743, ENSG00000282804, H4C13, ZSCAN23, ZDHHC20P1, LST1, ENSG00000289282, DDAH2,
C2-AS1, MIR6873, SYNGAP1, RN7SL502P, BTBD9-AS1, SRF, CD2AP, ENSG00000270761, ENSG00000164393, LOC100505985, TMEM14A, LOC128092246, ENSG00000224984, LMBRD1, COL19A1, ENSG00000223967, ENSG00000217488, ENSG00000200091, TTK, ME1, SPACA1, EPHA7, ENSG00000289081, LOC105377918, ENSG00000289020,
CD24, ARMC2, SESN1, ENSG00000233908, FCF1P5, ENSG00000234117, ENSG00000225549, GJA1, HDDC2, ARHGAP18, MED23, MIR548AJ1, RBM11P1, RPS12, MYB, MAP3K5-AS1, TNFAIP3, ABRACL, LOC100129844, RAET1E-AS1, RMND1, ENSG00000289830, SNX9-AS1, LOC124901449, AL450345.1,
ENSG00000289838, KIF25, LOC107986760, TMEM106B, SNORD93, SPMIP4, HOXA1, HOTAIRM1, ENSG00000276528, HOXA9, CPVL-AS2, ENSG00000225264, DPY19L2P3, NEUROD6, ENSG00000237004, RN7SL505P, LOC124901619, ENSG00000289251, AC023669.1, LOC730338, SEC61G-DT, LINC01005, AC073270.2, ENSG00000232727, SBDS,
ENSG00000235581, ENSG00000270555, TMEM120A, HSPB1, MAGI2-AS3, LOC101927269, GNAT3, ENSG00000289996, TP53TG1, ENSG00000273623, ENSG00000276185, RUNDC3B, AC000065.2, TMEM130, MYH16, LOC124900245, ACHE, ENSG00000252824, RNU6-1136P, NFE4, ENSG00000228393, LARP1BP2, LAMB4, LOC105375448, EIF3IP1,
RNA5SP241, RNU6-517P, IQUB, FSCN3, UBE2H, ENSG00000244036, RPL27P11, AKR1B10, PRSS2, CNTNAP2-AS1, LOC155060, REPIN1, GIMAP4, NOS3, AC010973.1, FASTK, RNF32-DT, LINC01022, MIR5707, VIPR2, AC018398.1, CCT3P1, LOC105379311, SORBS3, ENSG00000248235,
EXTL3, SMIM18, AC016813.1, GINS4, ENSG00000254131, ASNSP4, PPDPFL, AC107952.2, LINC03133, SDCBP, ENSG00000255397, LINC01414, LOC105375878, RNA5SP270, ENSG00000213003, MRPS28, RN7SL41P, RNU7-174P, ENSG00000240427, ENSG00000251521, CALB1, FLJ46284, PDP1, MIR378D2HG, MIR378D2,
CFAP418-AS1, PABPC1, DCAF13, ENSG00000255105, RIMS2, LOC105375713, HAS2, ENSG00000253543, MYC, ENSG00000253971, LY6S, ENSG00000181097, AF235103.3, DOCK8-AS1, CDC37L1, CDC37L1-DT, MIR101-2, AL158147.1, LOC100130801, ADAMTSL1, PSMC3P1, MLLT3, IFNA14, IFNA8, ENSG00000277653,
DCTN3, UNC13B, AL135841.1, LOC105376030, CR769776.3, AL135924.2, RNU6-1035P, FRMD3-AS1, SHC3, ENSG00000229694, LOC105379829, ENSG00000290644, ASPN, SLC71A2, AL354861.2, ENSG00000225194, ENSG00000213612, TRMO, AL499604.1, ANKS6, TGFBR1, ENSG00000230030, ACTL7A, CTNNAL1, LPAR1,
RNF183, ATP6V1G1, TNFSF15, NDUFA8, MORN5, RNY1P15, ENSG00000236643, ENSG00000235332, STXBP1, MIR199B, MIR3154, LOC101929270, GPRACR, FIBCD1, LINC02247, AL353615.1, LCN8, ENSG00000148362, PPP2R3B, AL732314.6, AKAP17A, LINC00102, TLR8, GRPR, PPEF1-AS1,
PHEX, SAT1, SAT1-DT, LOC127933115, ZFX-AS1, ENSG00000233928, AL591378.1, MID1IP1, AF241728.2, ATP6AP2, UBA1, TFE3, PRICKLE3, PPP1R3F, LOC101060042, FAAH2, EDA2R, RNU6-394P, CPXCR1, AL022151.1, TRMT2B, PSMD10, CHCHD2P1, RPL21P133, SLC9A6,
SNORA56, AC010737.1, RNU6-941P, TTTY12, RBMY2JP, ENSG00000269737, ENSG00000290854, PRDM16-DT, AL365330.1, LINC01646, ENSG00000283356, ENSG00000269978, RNU1-7P, VPS13D, AADACL4, AGMAT, LINC02783, PADI4, HSPE1P27, ENSG00000235069, GPR3, RPL27P4, LOC400748, RNU6-40P, LDC1P,
TSLIG1, CSMD2, C1orf216, PPIEL, HEYL, RLF, CITED4, SLFNL1-AS1, ZMYND12, PPCS, ELOVL1, ENSG00000288772, MIR6079, MKNK1, ENSG00000290102, RPS2P8, ENSG00000229032, ENSG00000228407, ENSG00000264834, ENSG00000265815, DMRTB1, RNU7-95P, LOC124900439, C8A, LINC01748,
AL033530.1, AC104458.1, ENSG00000233008, ENSG00000289483, LOC124905716, ENSG00000232857, DPYD-AS1, SLC25A24, RPL17P7, SORT1, RBM15, RAP1A, LINC01356, ENSG00000224167, AP4B1-AS1, VANGL1, ENSG00000224238, RNU6-465P, ENSG00000281741, LOC124904613, ENSG00000229357, S100A10, LCE7A, ENSG00000285779, KCNN3,
FDPS, VHLL, FCRL1, OR10R1P, ENSG00000196266, IGSF8, RNU4-42P, AL121985.1, FCRLB, PBX1-AS1, RPS2P10, AL358115.1, MPC2, DCAF6, ENSG00000227722, ENSG00000235303, LOC100422549, RNA5SP68, MRPS14, TNR, LAMC1, RNA5SP72, RNF2, LOC100421343, AL691515.2,
LOC107985241, RGS13, ENSG00000228167, KCNT2, F13B, ENSG00000229747, NR5A2, MIR6739, LARP7P1, SOX13, PIK3C2B, IKBKE, ENSG00000231648, HHAT, KCNK2, HDAC1P2, HLX, LOC124900425, PSEN2, LINC01641, IBA57-DT, RNU6-180P, NUP133, ENSG00000223635, PCNX2,
GPR137B, AL359259.1, EXO1, ENSG00000288723, CEP170, AL645465.1, TRIM58, GTPBP4, AL359878.1, IDI2-AS1, LINC00200, AL355303.2, TUBAL3, ENSG00000240180, ANKRD16, CELF2-AS2, ENSG00000237470, PRPF38AP2, MIR1915HG, ENSG00000277563, RNA5SP305, ENSG00000285737, ENSG00000231855, ENSG00000215184, ENSG00000277288,
ERCC6, SNRPEP8, PCDH15, JMJD1C, LOC124902439, PPA1, CDH23-AS1, AC022400.2, DUSP13B, ZNF503-AS1, ENSG00000233313, AC012560.1, DYDC2, DYDC1, NRG3, ENSG00000271880, ENSG00000272734, AL136982.7, NUTM2A-AS1, LINC00863, ATAD1, CFL1P1, ENSG00000275693, MIR107, ENSG00000280560,
RN7SKP143, ENSG00000236493, MYOF, AL139124.1, TCTN3, ENSG00000231398, AL355490.2, MIR1287, MIR1307, ENSG00000215002, ENSG00000233547, HABP2, MIR3941, HMX2, BX469938.1, IRF7, TSSC4, TRPM5, ENSG00000255232, ENSG00000224555, OR51A5P, LOC644169, ENSG00000291143, OR2D2, LOC283299,
ENSG00000254554, ZBED5, ZBED5-AS1, COPB1, C11orf58, UEVLD, ENSG00000254816, LINC01495, LOC105376588, MIR8087, ENSG00000281880, LOC124902847, PAMR1, WEE2P1, RAG1, RNU6-99P, ENSG00000255300, ENSG00000254780, YPEL4, AP000640.1, MS4A6E, SAXO4, LRRC10B, MIR4488, FERMT3,
ENSG00000254455, TMEM134, AP003498.1, ALG1L9P, GDPD5, SERPINH1, RNA5SP344, ENSG00000291249, ENSG00000288853, MIR6755, ENSG00000255222, TUBAP2, AP003718.1, KDM4F, FAM76B, AP003066.1, ENSG00000255039, RN7SL222P, ENSG00000270868, ENSG00000281655, AP003043.1, RAB39A, DDX10, C11orf87, RPS17P15,
RNA5SP351, DIXDC1, AP000907.2, TMPRSS13, AP000941.1, RPS4XP12, MIRLET7A2, KRT18P59, STT3A, SRPRA, LINC02743, NINJ2-AS1, RNU6-1315P, ENSG00000250770, RNU6-174P, CRACR2A, CLSTN3, DPPA3, CLEC2D, ENSG00000256582, YBX3, LRP6, MANSC1, LOC124902888, ENSG00000256994,
RN7SL459P, KCNJ8, HMGB1P49, RNU4-54P, AC068792.1, RNU5F-4P, BICD1, BICD1-AS1, AC026356.2, ENSG00000257228, AC008083.3, ENDOU, FAIM2, RACGAP1, ENSG00000241146, AC068888.2, ENSG00000285692, HOXC12, DNAJC14, RN7SL809P, NACA, AC026120.3, ENSG00000257921, AC025165.5, AC078789.1,
RASSF3-AS1, HMGA2, LOC100507250, FRS2, ENSG00000198923, AC011611.2, RNU6-1271P, ENSG00000258358, ENSG00000258815, ENSG00000205056, ENSG00000283052, RIC8B, ENSG00000257545, TMEM263, WSCD2, ENSG00000257221, ENSG00000286220, HVCN1, PHETA1, ACAD10, OAS1, DTX1, MIR6762, SDS, AC079384.1,
SUDS3, LOC124903031, ENSG00000256311, LINC02985, ENSG00000256044, RNA5SP375, AC145423.3, LOC105370047, TOMM6P1, ENSG00000280117, AC122688.5, EP400P1, ENSG00000121388, PPIAP27, C1QTNF9B, LINC01053, ENSG00000223782, EIF4A1P7, POMP, ENSG00000289569, AL139383.1, ENSG00000288767, LINC02343, NBEA, LHFPL6,
ENSG00000233259, CCDC122, LACC1, AL512506.1, SLC25A30, ENSG00000251015, NUDT15, SETDB2, MIR3613, ENSG00000279677, MRPS31P5, ENSG00000250299, ENSG00000273784, AL158038.1, ENSG00000226554, AC001226.1, RPL29P29, LINC00410, LINC00391, MIR3170, DOCK9, LOC107984588, AL157762.1, ENSG00000229520, MCF2L,
GAS6, GAS6-DT, OR4M1, OR11G2, AL355075.3, RPGRIP1, ENSG00000289973, FOXG1, G2E3-AS1, BAZ1A-AS1, RPLP0P3, ENSG00000289903, CLEC14A, AL161752.1, LOC124903416, LRR1, ABHD12B, ENSG00000259039, LINC00216, C14orf39, SIX4, ENSG00000259093, RNU2-14P, AL355076.2, ENSG00000259079,
LTBP2, AL049780.2, TMED10, AL691403.2, AL359237.1, AL357093.1, UBR7, CYP46A1, RN7SKP92, ENSG00000275161, SNORD114-9, LOC124903422, MIR654, MIR300, MIR376B, MIR376A2, MIR376A1, ENSG00000259023, PACS2, ENSG00000288730, IGHV3-15, IGHV3-25, IGHVII-33-1, RNU6-741P, LINC02249,
CDIN1, AC022405.1, AC020661.2, PLA2G4E, ENSG00000262560, WDR76, AC051619.7, MIR147B, GALK2, COPS2, ENSG00000259467, AC022306.2, NEDD4, ENSG00000260870, RNF111, RORA, AC009560.1, AC012404.2, ENSG00000259466, ENSG00000259258, IGDCC3, MAP2K5, AC026583.1, NR2E3, EDC3,
MIR4513, SCAMP5, AC104758.5, PSMA4, ENSG00000279421, CPEB1, ENSG00000260836, ENSG00000252690, WDR73, ENSG00000291212, MFGE8, ENSG00000241362, SEMA4B, ENSG00000251209, LINC02251, SYNM, ENSG00000259430, AC015712.1, GCAWKR, HBZ, WDR90, ENSG00000228201, AC009041.1, SSTR5, SSTR5-AS1,
ENSG00000260991, AL031717.1, AC009065.5, MIR4516, LOC101929566, ENSG00000279330, ZNF597, ALG1, RBFOX1, METTL22, NUBP1, ENSG00000289073, CLEC16A, AC131391.1, AC010333.1, ENSG00000241932, NOMO1, RPL15P20, XYLT1, ITPRIPL2, ENSG00000261427, ENSG00000283421, RNU6-1005P, RNU6-196P, AC008731.1,
KDM8, IL4R, AC106739.1, RNY1P10, ENSG00000271495, AC145285.6, NFATC2IP-AS1, MIR4517, AC012645.2, BCKDK, ENSG00000261017, AC096996.2, ENSG00000240793, AC106742.1, AC026461.3, AC092125.1, ENSG00000278893, GFOD2, AC020978.4, PDXDC2P-NPIPB14P, AC009097.3, ENSG00000262140, ATP5F1AP3, LINC02131, AC009159.1,
MAFTRR, ARLNC1, CMC2, ENSG00000279021, ENSG00000268804, FBXO31, ANKRD11-AS2, ANKRD11-DT, TCF25, VPS53, RPA1, DPH1, ENSG00000279872, DLG4, CLDN7, SLC2A4, AC003688.2, TMEM256, ENSG00000262481, CNTROB, TRAPPC1, LINC00324, AC005695.3, AC087501.2, MIR744,
PMP22, AC093484.4, ENSG00000290056, ENSG00000230865, ENSG00000262074, EPN2-AS1, NOS2, AC010761.5, PHF12, LOC124900394, RN7SL316P, ENSG00000265743, ENSG00000266448, MYO1D-DT, AC004223.2, AC060766.4, EPOP, ENSG00000214546, KRT10, ACLY, CNP, RNU6-287P, LINC00910, RNU6-1137P, MEIOC,
ENSG00000261575, MYL4, ENSG00000270781, AC021491.4, MBTD1, AC003950.1, ENSG00000285897, ENSG00000265415, MIR4729, SCARNA20, TBX2, AC005746.2, ENSG00000267280, AC005828.4, MAP3K3, ENSG00000272400, ENSG00000284242, AC005544.1, LOC101928045, AC005332.4, ENSG00000290793, PRKAR1A, CASC17, RNU6-362P, ENSG00000228007,
MIR3678, ERLN, AC087289.5, RNF157, TSPAN10, PDE6G, NPB, DCXR, DCXR-DT, AC087222.1, RNU7-25P, MYOM1, ENSG00000177337, AP001094.1, ENSG00000265257, ENSG00000267533, AP005264.3, CEP192, ENSG00000266969, AC015878.2, LOC124900410, GREB1L-AS1, ABHD3, AC011731.1, LAMA3,
TAF4B, LOC105372035, AC015563.1, WBP11P1, ASXL3, ENSG00000267642, KC6, ENSG00000225253, SRP72P1, MAPK4, AC006305.1, RN7SL705P, RNU6-142P, KDSR-DT, SERPINB10, CCDC102B, CCND3P2, LINC01029, LOC124904332, ADNP2, ENSG00000279753, ENSG00000279488, AC005256.1, MIR7108, SLC39A3,
ENSG00000267001, CACTIN-AS1, ENSG00000267484, CRB3, STXBP2, RNA5SP463, ENSG00000268149, MIR4999, ZNF558, MBD3L1, AC008734.2, OR7D2, ZNF833P, ENSG00000214223, ENSG00000278897, TRMT1, IER2, C19orf53, ADGRL1, AC008737.3, USHBP1, SLC27A1, MAP1S, IL12RB1, IQCN,
LSM4, PBX4, ZNF101, ZNF726, ZNF254, GARRE1, ZNF30, ENSG00000270876, AC010632.1, ZNF585B, AC008395.1, AC022144.1, CAPN12, SUPT5H, ENSG00000269519, LGALS17A, LTBP4, LOC112268252, ARHGEF1, RABAC1, PSG8-AS1, PINLYP, BCL3, APOC1P1, EML2,
NAPA, ODAD1, BCL2L12, IRF3, TSKS, GARIN5A, EMC10, AC011473.1, AC008750.5, SIGLEC5, ZNF320, KIR3DL1, ENSG00000268729, SBK2, ZNF865, ZNF581, ZNF835, PEG3, LOC124904784, ENSG00000269032, LINC01874, LINC01250, RNASEH1, RNASEH1-DT, ENSG00000286905,
AC093904.1, IAH1, LINC00570, RNU2-13P, RNU6-1215P, ENSG00000235911, PGAM1P6, ENSG00000224220, AC013403.2, BABAM2, ENSG00000235997, AC109642.1, NLRC4, BIRC6, VIT, RNU6-951P, RPLP0P6, ENSG00000229692, MAP4K3-DT, LOC100421122, ENSG00000228481, AC017006.1, RBISP5, STON1-GTF2A1L, LINC01867,
RNU6-775P, AC007100.1, XPO1, RPS20P9, OTX1, ENSG00000229221, AC012368.1, LINC00309, LINC02245, MEIS1-AS2, CNRIP1, RNU6-1216P, RNA5SP96, ENSG00000235289, ENSG00000289327, ALMS1P1, LOC112268419, ENSG00000257800, REG3A, AC011754.1, IGKV2-4, IGKV1D-37, ENSG00000291142, ENSG00000233275, FAM178B,
ENSG00000204637, HMGN2P22, IL1R1-AS1, NCK2, ENSG00000230353, RANBP2, EDAR, RN7SL297P, SLC35F5, ENSG00000236255, CYP27C1, ENSG00000281159, LOC124900527, FAM168B, BNIP3P46, RNA5SP104, RAB3GAP1, ENSG00000201308, ENSG00000237939, AC023128.1, LINC01911, AC018678.1, RNU6-715P, AC096589.1, RN7SKP281,
RNU6-436P, DPP4, RPL7P61, GRB14, CSRNP3, ENSG00000254552, BBS5, ENSG00000251569, AC078883.2, AC009336.1, IFT70B, AC068196.1, ZC3H15, ORMDL1, NABP1, ENSG00000288900, CAVIN2, AC096647.1, LOC100419513, RNU6-31P, MIR2355, BARD1, SNHG31, ENSG00000279348, ENSG00000223874,
LOC105373876, TNS1-AS1, RN7SL499P, AC019130.1, SCARNA6, AC114812.2, LOC101927896, LOC124907998, MIR4786, PSMF1, C20orf202, SIRPB3P, AVP, CDC25B, RNF24, ENSG00000231071, FERMT1, SNAP25-AS1, RPL17P1, LINC00656, LOC284798, ENSG00000236456, RPL37P1, AL035420.1, ENSG00000235044,
RALGAPB, Z98752.1, ENSG00000168746, SYS1-DBNDD2, UBE2C, LOC101927377, RPL35AP, RPL36P1, BCAS1, TUBB1, PRELID3B, LOC105372705, ENSG00000223669, LIME1, AF127577.3, ENSG00000226043, AP000477.2, ATP5PF, ENSG00000215326, SOD1, ENSG00000234509, EPCIP-AS1, AP000302.1, LOC124905013, BRWD1,
ENSG00000255568, ENSG00000251778, ITGB2-AS1, ENSG00000233995, ARVCF, TANGO2, CCDC188, SNAP29, RIMBP3C, ZNF280B, ZNF280A, IGLV3-7, ENSG00000218537, ENSG00000206090, CABIN1, PIWIL3, RNA5SP496, DRG1, EIF4ENIF1, SFI1, Z82196.2, TOM1, TXN2, LOC100506271, LGALS1,
MIR658, EIF3L, MIR659, LOC101927202, ENSG00000280216, ENSG00000226989, PARVB, TRMU, TRCR1, IL5RA, ITPR1-DT, ENSG00000230182, IL17RC, ENSG00000288550, SLC6A1-AS1, HRH1, RPL13AP27, ENSG00000251038, RAF1, ENSG00000249786, DAZL, SLC4A7, ENSG00000235493, RBMS3, RBMS3-AS3,
SMIM11P2, ENSG00000289420, DCLK3, ACAA1, EXOG, RPL18AP7, RPSA, ENSG00000291315, MIR4443, RNF123, MST1, RBM5, ENSG00000235058, ENSG00000289504, AC115284.4, PPM1M, TWF2, NT5DC2, GNL3, AC012467.2, ERC2, IL17RD, ARF4, RPP14, HTD2,
ENSG00000239926, LMOD3, RNU7-119P, ROBO2, CSNK2A2IP, AC021660.4, AC078828.1, TMEM45A, CD200R1L, AC093010.2, ADPRH, ENSG00000240471, FBXO40, HSPBAP1, SNX4, ACP3, BFSP2-AS1, SULT1D1P2, DZIP1L, ENSG00000286396, ENSG00000242244, RBP1, TRIM42, PXYLP1, ENSG00000228398,
PAQR9-AS1, PLSCR4P1, PLSCR5-AS1, RNU6-901P, IFT80, WDR49, RNU4-38P, SLC2A2, AC084211.1, RPL7L1P8, PLA2G10P1, LAMP3, SNHG33, SNORA63E, ENSG00000251730, ST6GAL1, CPN2, LINC01972, SMBD1P, LINC00885, ENSG00000289219, ZDHHC19, RN7SL738P, AC092933.2, MIR4797,
ENSG00000289828, DRC9, ENSG00000215367, DOK7, LINC02171, LOC101928532, DEFB130D, BST1, MIR7978, PGCKA1, RPL21P45, UGDH, RPL12P20, USP46, CEP135, AC107396.1, ENSG00000250030, LOC100422024, OPRPN, LOC643014, AC110760.1, USO1, CXCL10, SHROOM3, ENSG00000233860,
LOC124900890, ENSG00000250325, SCD5, RN7SL681P, RNU6-1298P, RN7SKP244, ENSG00000250522, ARHGEF38, LEF1-AS1, SPRY1, AC078850.2, PES1P1, AC015631.1, RNU6-531P, ANAPC10, ABCE1, ENSG00000285713, ENSG00000240992, AC097372.1, AC107074.1, AC096736.3, RNU6-582P, LINC01179, AADAT, AC074254.2,
AC097518.1, AC019193.2, AC107222.2, ENSG00000227765, FLJ38576, FAT1, LOC105377603, ZDHHC11B, LOC124906471, LINC01511, MARCHF6-DT, CTNND2, OTULIN, OTULIN-DT, ENSG00000248693, ENSG00000259786, AC099517.1, RNU6-363P, AC022447.3, RPS8P8, SPEF2, MIR580, ENSG00000248461, LINC00604, RIMOC1,
ENSG00000261604, C5orf34, AC114956.1, RNU6ATAC2P, RNU6-806P, LINC03123, RNU6-294P, ENSG00000249238, AC010273.2, BTF3, ENSG00000272525, ZFYVE16, ENSG00000289317, AC008885.2, ENSG00000214853, AC093281.1, ENSG00000250049, ARB2A, ARB2A-DT, ENSG00000248236, ENSG00000248928, ENSG00000273957, TSLP, RNU6-482P, ENSG00000250045,
MCC, AC093295.1, LOC124900192, AC114311.1, AC113398.2, RNA5SP191, SLC22A5, MIR3936HG, RPS13P6, UBE2D2, PCDHB2, DIAPH1-AS1, NDFIP1, ENSG00000279679, ENSG00000279130, ENSG00000275871, MIR143, RPS14, MIR378H, ENSG00000271477, ENSG00000253980, AC008676.1, EBF1, LINC02202, AC091820.2,
ENSG00000288737, ENSG00000253428, ENSG00000270839, TMED9, AL359852.2, MYLK4, RIPK1, TUBB2B, ENSG00000288840, RNA5SP202, ENSG00000219986, ENSG00000181355, AL138885.2, AL138885.3, AL358777.1, ADTRP, LOC100130357, AL353152.2, AL109914.1, H3C2, H1-4, H2BC5, ENSG00000289117, ENSG00000291338, H3C4,
H4C7, ENSG00000289447, ENSG00000290032, ENSG00000289467, GPX5, AL662791.1, OR2G1P, MCCD1P1, HLA-J, HCG18, ENSG00000270604, TRIM39-RPP21, UQCRHP1, HSPA1L, DEF6, ENSG00000220734, ENSG00000288747, MIR3925, ZFAND3-DT, RN7SL285P, ENSG00000237947, AL365205.4, TRERF1, CUL9, TTBK1,
ENSG00000220614, AL136131.2, AL109615.4, ENSG00000229349, ENSG00000236164, DEFB113, GSTA5, GSTA4, RN7SK, CGAS, LOC105377858, FILIP1, AL360157.1, IBTK, ENSG00000280232, ENSG00000234426, PM20D2, LYRM2, POU3F2, PREP, ENSG00000286084, LOC101927664, KPNA5, CEP85L, RPL17P23,
SAMD3, ENSG00000280155, MIR3662, PDE7B, PEX7, AL135902.2, ENSG00000237499, ENSG00000217495, SHPRH, ENSG00000216811, LUADT1, AL359382.2, ENSG00000217824, ENSG00000219487, AKAP12, DCPH1, RGS17, AL590867.1, TIAM2, AL596202.1, AL078604.4, RNASET2, ENSG00000249141, MIR3939, AL121935.2,
ENSG00000237987, AL136099.1, SUN1, MAFK, MAD1L1, ENSG00000271163, RAC1, KDELR2, MEOX2, LOC105375168, SNX13, ENSG00000279048, MACC1-OT1, LOC101927769, SP8, AC003087.1, SKAP2, ENSG00000289089, SEPTIN7, SEPTIN7-DT, AOAH-IT1, GPR141BP, AC004837.4, ENSG00000289269, INHBA,
TMED4, DDX43P2, ZPBP, ENSG00000287521, ENSG00000235454, AC099681.2, ZNF713, ENSG00000249773, CCT6A, ZNF479, AC099654.15, RABGEF1P1, MIR4650-1, MTND4P3, CLDN4, ELN, GSAP, LINC03017, ENSG00000213483, LMTK2, LOC105375423, TRAPPC14, ENSG00000280404, ATXN7L1, DUS4L,
COG5, DUS4L-BCAP29, ENSG00000279086, CAV2-DT, ST7-OT4, MIR6132, MTND4P6, MTCYBP6, LOC100421782, FAM3C, PRRT4, ENSG00000242162, LOC107986749, DENND2A, PRSS1, PRSS3P1, AC006974.2, ENSG00000234565, ENSG00000244560, ACTR3C, ABCB8, MIR3907, RNF32, AC022784.2, XKR6,
ENSG00000255144, SLC7A2-IT1, NPM2, ADAM7, MIR4287, RNU5A-3P, DUSP26, LOC124902062, AC124067.2, AC137579.2, AC067817.2, LOC100420532, ENSG00000254065, RNA5SP531, PLAG1, AC104051.1, UBXN2B, NKAIN3, ENSG00000254051, ENSG00000288966, AC009902.3, PMP2, SLC10A5P1, ESRP1, DPY19L4,
ENSG00000253105, LOC124901990, AC025370.1, SLC25A32, NUDCD1, ENY2, ENSG00000281641, CDK5P1, ENSG00000250727, ENSG00000253227, ENSG00000254255, RPL21P78, ZFAT-AS1, ENSG00000276140, ENSG00000277732, ENSG00000254197, CATSPERQ, ENSG00000271698, LOC124902108, RNU6-1073P, PUM3, ENSG00000289552, AL137071.1, HACD4, TUSC1,
ENSG00000225693, UBE2R2-AS1, CCDC107, RMRP, TPM2, AL513165.1, PABIR1, KLF9, ENSG00000230003, ENSG00000233457, IDNK, LOC124900638, AL354897.1, ECM2, ENSG00000229345, RNU6-798P, LINC03094, FKTN, FKTN-AS1, ENSG00000223615, AL359552.1, PTPN3, ORM2, MAPKAP1, EEIG1,
AL360268.1, PTGES, AL160271.2, TMEM250, CCDC187, NALT1, SNHG7, SNORA17A, ENSG00000281808, ENSG00000213590, PTGDS, ENSG00000284341, CIMIP2A, PRKX-AS1, AC003666.1, BMX, S100G, ENSG00000231542, TMEM47, LOC101928627, H2AL3, SYTL5, FUNDC1, ARAF, ENSG00000289890,
ENSG00000234391, SSX9P, RBM3, XAGE2, XAGE5, AMER1, AL356317.2, ENSG00000228158, ITGB1BP2, LINC01285, ZDHHC9, ARHGAP36, LINC00629, ENSG00000225400, AL683813.1, SNORD61, PNMA5, EMD, MTND6P1, MTCYBP1, AC010086.3, ENSG00000291215, LOC100288175, INTS11, CPTP,
ENSG00000268575, AL590822.1, TP73, CEP104, DFFB, RNF207, ENSG00000226944, ICMT, ICMT-DT, KLHL21, CAMTA1, AL034417.3, AL034417.4, ENSG00000229716, MIR34A, MTOR-AS1, ENSG00000236500, AL121992.2, AL451042.1, RNU1-1, AL137802.2, ENSG00000285853, RNU1-2, AL590644.1, AL137127.1,
ENSG00000158747, PINK1-AS, LDLRAD2, ENSG00000283234, RPL11, RCAN3AS, AL445648.1, C1orf232, NR0B2, AL020997.5, AL161638.1, ENSG00000215900, HCRTR1, AL136115.1, TMEM234, FAM167B, MARCKSL1, ENSG00000278966, PSMB2, MIR4255, RNU6-584P, TMEM53, BEST4, RAD54L, ENSG00000291138,
ENSG00000290081, ENSG00000279214, OSBPL9, RN7SL290P, RN7SL788P, AL591167.1, ENSG00000237453, AC096536.3, HOOK1, ENSG00000290094, LEPR, LEPROT, RNU7-80P, DEPDC1-AS2, LRRC40, ENSG00000235782, ENSG00000181227, ST6GALNAC5, RN7SKP247, AL844170.1, MIR4423, CLCA4, SH3GLB1, ENSG00000234518, AC099063.1,
LRRC8D, ZNF644, DNTTIP2, ENSG00000232542, SEC63P1, ENSG00000231996, RNPC3, RNPC3-DT, ENSG00000289612, AL359258.2, ENSG00000280186, ENSG00000228076, SLC16A4, ENSG00000232791, AL355816.2, RNU6-151P, ENSG00000261595, MAGI3, NGF-AS1, ATP1A1, LINC01762, WDR3, GDAP2, WARS2, WARS2-AS1,
LINC00622, CD160, HJV, RNVU1-6, ENSG00000233396, AC239799.2, ENSG00000232265, NBPF9, FCGR1A, APH1A, ECM1, FALEC, ENSG00000259357, VPS72, RN7SL444P, CGN, LCEP1, PGLYRP3, LOC124904806, PSMD8P1, MTX1LP, ASH1L, MSTO1, AL590666.3, PEAR1,
FCRL3-AS1, CFAP45, MIR4259, ENSG00000287040, IGSF9, ATP1A4, SLAMF6, NECTIN4, RGS5-AS1, ENSG00000225487, GPA33, FIRRM, METTL18, SUCO, RNU6-693P, AL139142.1, LOC124900432, ENSG00000228238, LINC01036, SCARNA18B, LOC105371672, MIR181A1, MIR181B1, AL358473.1, ENSG00000286600,
LMOD1, AL691482.3, PTPN7, TMCC2, LEMD1-AS1, CDK18, PFKFB2, YOD1, AC105275.2, ENSG00000226036, RPS6KC1, LINC00210, RN7SL464P, LINC01352, AL445423.1, LOC105372984, LEFTY3P, ENSG00000275406, ENSG00000224566, OBSCN-AS1, COG2, TTC13, ARV1, RPL9P10, GNG4,
MTND6P15, MTCYBP15, FH, AL662889.1, LINC02897, ENSG00000227671, OR2L13, MIR6078, ENSG00000287023, AKR1E2, LINC02561, PRKCQ, PRKCQ-AS1, SFMBT2, ENSG00000278982, UPF2, MIR4480, MCM10, RPP38, RPP38-DT, PPIAP30, LINC02654, NEBL, ENSG00000231920, ENSG00000223984,
OTUD1, AL512603.2, ENSG00000238021, ENSG00000288874, RNA5SP309, LOC124906892, KIF5B, CCDC7, AL355300.1, AL356157.3, C10orf53, A1CF, AC022537.1, AC069079.1, RNU6-687P, RTKN2, RN7SL591P, EGR2, ENSG00000228065, AL133551.1, DDX50, TYSND1, ENSG00000224725, RNU7-38P, AC091769.2,
NDST2, ENSG00000272916, ENSG00000236797, AL583852.1, ENSG00000235924, ENSG00000282432, CCSER2, AC067750.1, SLC16A12, ENSG00000289512, HECTD2-AS1, FGFBP3-AS1, LGI1, ENSG00000232875, HOGA1, ENSG00000249967, ZFYVE27, NKX2-3, ABCC2, CALHM3, STN1, AL158212.5, CASP7, VWA2, FAM204A,
INPP5F, AC010998.2, AC063960.2, PLEKHA1, DMBT1, FAM24B-CUZD1, ENSG00000231138, LHPP, EEF1AKMT2, ENSG00000258539, ADAM12, ENSG00000280446, ENSG00000279982, INPP5A, CYP2E1, SIGIRR, DEAF1, AP006621.2, POLR2L, OR51R1P, ENSG00000231070, TRIM34, NLRP10, STK33, RNU7-28P,
AC100763.1, AC013549.4, MYOD1, SAA3P, SLC25A51P4, GTF2H1, SPTY2D1, MRGPRX7P, WT1-AS, WT1, TCP11L1, ENSG00000255161, ENSG00000254708, ENSG00000289526, ENSG00000280321, AC068205.1, AC068205.2, AC134775.1, TSPAN18-AS1, TSPAN18, SPI1, OR4A46P, OR5D17P, OR8V1P, OR8K3,
OR2AH1P, TIMM10, CTNND1, GLYATL1P1, PFPLP, LINC00301, SLC15A3, ENSG00000279549, AP003306.1, INTS5, BSCL2, TMEM223, MACROD1, STIP1, ENSG00000288852, GPR137, CCDC88B, LOC102723878, NRXN2, EHD1, ENSG00000255200, POLA2, ENSG00000285816, AP000944.6, SLC25A45,
RN7SL309P, TSGA10IP, RAD9A, NDUFS8, GLTC1, IGHMBP2, MRPL21, AP000808.1, P2RY2, LOC124902709, RELT, RN7SKP297, ENSG00000254755, GDPD4, ENSG00000227376, RNU6-560P, ENSG00000288809, ENSG00000279438, ENSG00000254677, OSBPL9P3, MED28P5, TMEM123, MMP3, ENSG00000254433, AP000766.1,
SMARCE1P1, AP002433.1, RNU2-60P, HOATZ, PPP2R1B, ALG9, BCO2, CADM1, MPZL3, RPS25, TRAPPC4, ENSG00000283704, SLC37A4, ENSG00000254892, ZNF202, ENSG00000290080, RNU6-874P, ZNF123P, TMEM45B, NTM, MIR4697, ENSG00000255327, AC005293.1, ENSG00000256969, ENSG00000289105,
TIGAR, ZNF384, ENSG00000289303, ATN1, RNU6-485P, RBP5, APOBEC1, ZNF705A, M6PR, ENSG00000213443, ENSG00000256155, ENSG00000235930, RPL23AP66, GPRC5A, ENSG00000256627, ETNK1, ETNK1-DT, MIR920, IRAG2, ENSG00000256056, AC009318.3, YARS2, AC087588.3, PKP2, RNU6-472P

Transcription factor: CEBPB (CCAAT enhancer binding protein beta)
